# LINC02692

Organism: Homo sapiens
Source: Enrichr library lncHUB lncRNA Co-Expression
Set type: genes whose expression correlates most with the named gene across public RNA-seq samples
Resource: https://amp.pharm.mssm.edu/lnchub/

Genes (100):
ADA, ADAM7, AMOT, ARIH2OS, ARL5C, ARPP21, BSPH1, CARMIL2, CBFA2T3, CCR9, CD1A, CD1B, CD1C, CD1E, CD2, CD247, CD3D, CD3E, CD3G, CD8A, CD8B, CLEC4F, CRISP1, CYP4F8, DEFB110,
DEFB112, DEFB125, DEFB126, DEFB127, DEFB129, DEFB132, DEFB134, DNTT, EDDM3A, EDDM3B, EIF4E1B, ELOVL4, ELSPBP1, GABRR2, GATA2, GCM2, GMFG, GPX5, GRAP2, GRXCR1, INAFM1, KCNJ5, KCNT1, KIAA1210, KRT9,
LAT, LBX1, LCK, MCF2, MUC6, MZB1, NEUROG1, NFATC3, NUCB2, OR10R2, OR52A1, OVCH2, P2RX6, PABPN1L, PATE1, PATE2, PATE3, PATE4, PCBP3, PLA2G2C, POMC, PTCRA, PVRIG, PXYLP1, RAG2,
RARRES2, RNASE11, RNASE12, RNASEH2B, SEMG1, SEMG2, SEPTIN1, SH2D1A, SLAMF1, SOHLH1, SPINK2, SPINT3, SPINT4, TBC1D10C, TCF7, TEDDM1, TMIGD2, TRAT1, UBASH3A, WFDC10A, WFDC8, WFDC9, WNT6, WNT9B, ZAP70
